# adult serotonergic PLP neuron

Organism: Drosophila melanogaster
Source: Alliance of Genome Resources curated wild-type expression

Adult serotonergic LP neuron whose cell body is located in the cell body rind of the lateral protocerebrum, anterior to the optic tract and posterior to the LP2 cluster (Valles and White, 1988; Giang et al., 2011). It arborizes in the ventrolateral protocerebrum and projects its axon centrally into the midbrain (Valles and White, 1988; Xu et al., 2016). There are approximately two of these cells per hemisphere (Giang et al., 2011).

Genes expressed here (4):
- Ddc (Dopa decarboxylase): (third instar larval stage, immunohistochemistry) PMID:7781904
- ple (pale): (adult stage, in situ reporter) PMID:27936023
- Trhn (Tryptophan hydroxylase neuronal): (adult stage, in situ reporter) PMID:27936023; (adult stage, immunohistochemistry) PMID:20177707
- SerT (Serotonin transporter): (adult stage, RNA in situ) PMID:21314480

Identifier: FBbt:00110945
Synonyms: 5-HTPLP; adult serotonergic LP1 neuron; adult serotonergic posterior lateral protocerebrum neuron
Parent terms: is a serotonergic LP1 neuron; is a adult serotonergic neuron; is a adult CNS neuron; part of adult brain
